Organism: Rattus norvegicus
Source: Alliance of Genome Resources disease annotations
Evidence codes: IEA electronic annotation

Associated genes (2):
- F5 (coagulation factor V): implicated via orthology, IEA based on F5 (Hsa)
- Proc (protein C, inactivator of coagulation factors Va and VIIIa): implicated via orthology, IEA based on PROC (Hsa)

Disease: thrombophilia due to activated protein C resistance
A thrombophilia characterized by resistance of F5 to cleavage and inactivation and increased tendency for thrombosis that has material basis in heterozygous mutation in F5 on chromosome 1q24.2.
Identifier: DOID:0111902
Synonyms: activated protein C resistance; APC resistance; Apc Resistance, Leiden Type; Factor V Leiden Thrombophilia; Hereditary Resistance To Activated Protein C; PCCF DEFICIENCY
Parent terms: is a autosomal dominant disease; is a thrombophilia; is a Inherited Blood Coagulation Disease; is a Coagulation Protein Disorders
